# GCAGGGA

Organism: Rattus norvegicus
Source: miEAA, miRBase Seed family mature

microRNAs (1):
- rno-miR-6332
